SHOX (SHOX homeobox)
Homo sapiens, ChEA3 tissue library, hematopoietic

Content: genes co-expressed with the factor in samples of this tissue

Co-expressed genes (300):
RP4-569D19.5, HNRNPA1P54, PLCE1, SPATA4, BTBD9, GABBR2, TTC28, CXCL14, BTBD7P1, HEPACAM, NABP1, PPARA, PCDHGA10, SLC60A2P1, RP13-93L13.2, RP11-93O17.2, AC006509.7, FAM107A, GPM6A, SOX11, ZNF688, EYA1, LMOD3, MIXL1, SLITRK4,
NCALD, MSX1, RP11-44M6.3, SIX3, EMP2, SLC13A5, MYO10, NEUROD2, CELF4, RP11-129I12.3, RPSAP48, HIF3A, BICC1, CTD-2062F14.2, LRTM1, RP11-179A10.2, RP11-113I24.1, FADS3, KLLN, GPR85, CACNA1A, PDGFA, BCDIN3D, YIPF4, CAMK2B,
SDC3, AC008686.1, SEZ6, NEUROD1, FGF8, RP11-510N19.3, CACNA1D, PDE10A, WIPF3, LPAR4, CD47, IGHVII-62-1, RP11-17E15.1, RP11-529J17.5, FXYD6P3, RP11-627K11.5, AC087651.1, AC005042.1, AC006499.9, AC007322.5, AC008622.1, AC008641.1, AC011380.1, AC012363.1, AC016734.1,
AC018902.1, AC022210.1, AC026449.1, AC055866.1, AC069499.1, AC073130.2, AC091304.1, AC098784.1, AC104581.1, AC105009.1, AC126407.1, AL049872.1, AL138751.1, AL158839.1, AL356135.1, AP001888.1, CR759815.1, CR847794.1, CT476828.15, CT476828.7, CT476828.8, CTD-2031P19.4, GU182354.5, GU182358.3, HCG19P,
IGHD1-1, IGHD1-14, IGHD1-20, IGHD1-26, IGHD1-7, IGHD1OR15-1A, IGHD1OR15-1B, IGHD2-21, IGHD4-11, IGHD4-17, IGHD4-23, IGHD4-4, IGHD4OR15-4A, IGHD4OR15-4B, IGHD5-12, IGHD5-18, IGHD5-24, IGHD5-5, IGHD5OR15-5A, IGHD5OR15-5B, IGHD6-13, IGHD6-19, IGHD6-25, IGHD6-6, IGHD7-27,
IGHV1OR16-2, IGHVIII-22-2, KRT18P53, NMTRS-TGA3-1, RP1-66C13.2, RP11-145M9.2, RP11-157B13.10, RP11-23E10.5, RP11-324E6.8, RP11-395E19.5, RP11-432M8.4, RP11-435I10.6, RP11-467N20.8, RP11-552E4.4, RP6-166C19.17, RP6-166C19.18, RP6-166C19.20, RP6-166C19.23, RPL41P5, TRBD1, TRDD1, TRDD2, TRDD3, TSPY16P, USP9YP22,
USP9YP24, WI2-1043J20.1, GS1-388B5.8, TSPY21P, RP11-483E23.12, RP11-536P16.11, CH17-184J24.5, AC087499.8, AC063956.1, AC063956.2, CTD-2057D4.2, RP11-507A3.1, CT47A6, RP5-1193P9.2, RP13-177J6.1, RP13-177J6.2, RP11-105L10.1, TRAPPC2P9, ELOCP13, CTD-2579N5.4, RP1-37N7.7, TSPY18P, TSPY19P, RP11-42I10.3, RP11-485B17.12,
CYP3A137P, KRTAP9-11P, AC006335.10, CH17-223I5.7, AC010154.2, GU182354.3, DUX4L12, KRTAP5-14P, RP4-608O15.3, RP11-790L1.3, RP11-1236K1.11, AL135842.1, CTB-147N14.7, RP11-492L8.1, AP000351.4, KSR1P1, PRAMEF28P, RPS27AP14, RP11-568A7.1, REXO1L4P, RP6-166C19.12, RP6-166C19.13, RP6-166C19.15, RP6-166C19.16, RP6-166C19.19,
RP6-166C19.21, RP11-153F5.2, RP11-564H18.1, RP11-932O9.3, RP1-202I21.3, RP5-1014O16.9, SLC25A1P2, RP11-160K17.1, RP11-373F14.2, GU182353.5, RP1-232L24.5, AC009947.2, PLA2G12AP2, RP11-167H9.1, ELOCP5, RP11-657G5.2, GU182355.5, AC137527.2, RP1-138A5.2, RP11-1437A8.7, RP11-23E10.7, RP11-726G23.8, RP5-901A4.5, ELOCP4, CTD-2194M22.1,
RP11-700E23.3, USP9YP8, RP1-209B9.2, GU182352.6, RP11-75A5.1, RP11-144A16.4, AC004386.3, RP11-450H5.4, RP11-521D12.4, AGPAT5P1, AC007557.5, RP1-107N3.2, OR9G2P, RP11-475F14.1, RP11-14J16.1, RP11-468N14.8, CTC-457E21.7, AC007274.5, AC009518.3, RP3-393B19.1, DLX6, RP11-148O7.2, MTCO3P46, RP11-121C1.1, TRIM60P10Y,
PCDHB1, RP13-359K18.1, ELOCP17, TEX9, RBM22P7, RP11-628J14.1, AC006445.1, RP11-37O16.8, TAAR7P, WBP1LP5, IGHVIII-25-1, RCC2P2, RP4-667H12.4, CRPP1, MRPS17P3, AC009121.1, HMGN1P34, HLA-DQB3, MTND5P22, RP11-484M3.5, RP5-1021I20.7, CTD-2331H12.9, AC007274.2, RAB12, HLA-N,
DEFB117, ELOCP11, ELOCP16, IGHD2OR15-2A, IGHD2OR15-2B, RP11-366N18.2, MTND1P1, RP11-380I20.2, TSPY24P, ELOCP10, ELOCP34, HSPE1P24, GS1-388B5.6, CH17-184J24.3, CH17-184J24.4, CH17-220P3.1, CH17-220P3.2, CH17-220P3.3, IGKV3-34, AL133475.1, REXO1L9P, MEF2AP1, RP11-295P22.3, TSPY2, RP13-34L8.8
